# HCT 116

Organism: Homo sapiens
Source: Enrichr library ARCHS4 Cell-lines
Set type: genes most highly and specifically expressed in a cell line or tissue across uniformly processed public RNA-seq samples
Resource: http://amp.pharm.mssm.edu/archs4

Genes (2395):
A4GALT, AACSP1, AADAC, AADACP1, ABCE1, ABCG4, ABHD10, ABHD11, ABHD12B, ABHD17C, ABLIM1, ABLIM2, ABTB3, ACCSL, ACOT7, ACOX2, ACP7, ACR, ACSL5, ACSM4, ACTB, ACTBP1, ACTBP11, ACTBP12, ACTBP2,
ACTBP7, ACTBP9, ACTG1, ACTG1P11, ACTG1P12, ACTG1P14, ACTG1P16, ACTG1P2, ACTG1P4, ACTP1, ACTR3P2, ACVR1C, ADAM11, ADAM19, ADAM21, ADAM21P1, ADAMTS14, ADAMTS17, ADAMTS7, ADAMTS7P1, ADAMTSL5, ADAP2, ADAT3, ADGRA3, ADGRB1,
ADGRF5P2, ADGRG5, ADGRL1, ADH5P2, ADIRF, ADM5, ADNP2, ADORA1, ADORA2B, ADRA2B, ADRA2C, AGAP2, AGAP7P, AGGF1P2, AGPAT5, AHCYP7, AIF1L, AK2P2, AK8, AKAP12, AKAP3, AKR1B1P1, AKR1E2, ALDH1A3, ALG1L12P,
ALG1L14P, ALG1L15P, ALG1L5P, ALG1L7P, ALG1L8P, ALG1L9P, ALOX12B, ALOXE3, ALYREF, AMH, AMY2A, AMZ2P2, ANKDD1B, ANKEF1, ANKLE1, ANKRD19P, ANKRD20A1, ANKRD20A2P, ANKRD24, ANKRD33B, ANKRD40, ANKRD63, ANO1, ANO4, ANO9,
ANOS2P, ANP32AP1, ANXA10, ANXA2, ANXA2P1, ANXA2P3, ANXA3, AP1M2, AP1S3, AP3S1, APBB2, APEH, API5, APLP1, ARC, AREG, ARHGAP12, ARHGAP23, ARHGAP26, ARHGAP29, ARHGAP39, ARHGAP4, ARHGAP40, ARHGAP42, ARHGAP42P2,
ARHGAP42P5, ARHGAP8, ARHGDIA, ARHGEF10, ARHGEF16, ARHGEF19, ARHGEF34P, ARHGEF35, ARHGEF4, ARHGEF5, ARID3C, ARL14EPL, ARL2BPP2, ARMC3, ARMC7, ART5, ARTN, ASB12, ASCL5, ASF1B, ASIC1, ASIP, ASMTL, ASNS, ASNSP1,
ASPHD2, ASS1P12, ATAD2, ATF4P1, ATF4P2, ATG12, ATP12A, ATP1A3, ATP2C2, ATP5F1AP2, ATP5F1AP3, ATP5F1AP8, ATP5F1D, ATP5F1EP2, ATP5MF-PTCD1, ATP5PBP5, ATP5PDP3, AURKAP1, AXDND1, AXIN2, AZIN1, B3GALNT1, B3GALT5, B3GNT3, B4GALNT3,
B4GALT5, BAG3, BAIAP2, BAIAP3, BANK1, BCAN, BCAP31P2, BCL2L1, BCL2L12, BCL9L, BCLAF1P1, BDNF, BHLHA15, BICDL1, BICDL2, BIK, BMERB1, BMP4, BMP7, BMP8A, BMP8B, BMPR1AP1, BMS1, BMS1P11, BMS1P12,
BMS1P15, BMS1P8, BOK, BOP1, BORCS7-ASMT, BORCS8-MEF2B, BRAFP1, BRD7P2, BRI3BP, BRSK2, BSPRY, BTC, BTF3P4, BZW1, BZW1P1, BZW1P2, C13orf42, C17orf58, C1QBP, C1QL3, C1QL4, C2CD4C, CA2, CAB39P1, CACHD1,
CACNA1B, CACNA1G, CACNA1H, CACNA2D2, CACUL1, CADM4, CALB2, CALHM2, CAMK4, CAMSAP3, CAPN1, CAPN6, CARMIL2, CASP5, CATSPER1, CATSPER3, CATSPERQ, CAV1, CAV2, CAVIN3, CBARP, CBFA2T3, CBFB, CBLC, CBX1,
CBX1P4, CBX3P9, CBX6, CCDC110, CCDC124, CCDC187, CCDC188, CCDC28A-AS1, CCDC3, CCDC63, CCDC85B, CCIN, CCK, CCL27, CCM2L, CCNB3, CCND1, CCNE1, CCNF, CCNO, CCNP, CCNYL2, CCT2, CCT6P2, CD101,
CD109, CD163L1, CD164L2, CD200R1, CD40, CD44, CD46P1, CDA, CDC20, CDC20P1, CDC25B, CDC27, CDC37P1, CDC42BPG, CDC42EP1, CDC6, CDCA2, CDCA4, CDCA7L, CDCP1, CDH15, CDH22, CDH3, CDK5R2, CDK7P1,
CDKL2, CDKN2D, CDS1, CDT1, CDV3P1, CDX2, CEMP1, CEND1, CEP170P1, CEP295NL, CEP55, CEP57L1P1, CERK, CERS6, CFAP126, CFAP43, CFAP46, CFAP77, CFD, CFL1, CFL1P2, CFL1P4, CGB2, CGB7, CGN,
CHAC1, CHD5, CHERP, CHMP1A, CHPF, CHRM4, CHRNA10, CHRNB4, CHST1, CHST15, CHST6, CHST7, CHSY3, CHTF8, CHUK, CHURC1-FNTB, CIBAR1, CICP13, CILP2, CIMAP3, CIMIP2B, CKB, CLCN1, CLDN2, CLDN23,
CLDN3, CLDN4, CLDN7, CLDN9, CLDND1, CLIC3, CLIC5, CLNS1AP1, CLOCK, CLYBL, CMTM4, CMTM7, CMTM8, CNFN, CNGA1, CNGA4, CNKSR1, CNN2, CNN2P1, CNN2P4, CNN2P6, CNTN1, CNTNAP3P2, COBL, COL11A2,
COL12A1, COL13A1, COL4A3, COL4A4, COL6A2, COLQ, CORO2B, COTL1, COX15, COX20P1, CPA4, CPLX1, CPNE3, CPNE7, CPO, CPOX, CPSF1P1, CR2, CRABP2, CRACD, CRACR2A, CRB3, CRIP1, CROCCP1, CRYBB3,
CRYM, CSAG2, CSAG3, CSAG4, CSH1, CSNK2A3, CSPG4, CST6, CSTA, CTAGE11P, CTAGE15, CTAGE4, CTAGE8, CTBP2, CTBP2P4, CTNNA1P1, CTNNAL1, CTR9, CTRL, CTTNBP2, CTU2, CTXN1, CUEDC1, CWF19L1, CXCL16,
CYB5B, CYCSP39, CYCSP45, CYFIP1, CYP24A1, CYP26B1, CYP27B1, CYP2C8, CYP2S1, CYP4F22, CYP4F33P, CYRIB, CYS1, DACT1, DBF4P1, DBNDD1, DCAF13P3, DCBLD2, DCLRE1CP1, DCXR, DDIT4L, DDN, DDX11L10, DDX11L2, DDX11L5,
DDX3Y, DDX50P2, DDX60L, DENND1C, DENND2D, DEPDC1B, DGKQ, DHDH, DHFRP1, DHX37, DIO3, DIRAS1, DISP3, DKK1, DLL1, DLL4, DMBX1, DMKN, DMRT1, DNAAF11, DNAAF3, DNAAF5, DNAH10, DNAH6, DNAI1,
DNAI3, DNAJA1P2, DNAJA1P3, DNAJA4, DNAJB1, DNAJB8, DNAJC19P9, DNAJC5G, DND1P1, DNER, DNM1P28, DNMBP, DOC2B, DOCK5, DOCK9, DPRXP6, DPY19L1, DPYSL3, DPYSL4, DPYSL5, DRC10, DRICH1, DSCC1, DSE, DSG2,
DUOX1, DUOXA1, DUSP2, DUSP29, DUSP4, DUSP5, DUSP6, DYNC2I2, DYNLL2, DYNLT4, EBF2, ECEL1P1, ECHDC3, EDA, EDAR, EDNRA, EEF1A1, EEF1A1P1, EEF1A1P10, EEF1A1P14, EEF1A1P2, EEF1A1P20, EEF1A1P24, EEF1A1P33, EEF1A1P36,
EEF1A1P38, EEF1A1P42, EEF1A1P7, EEF1A1P8, EEF1A2, EEF1B2P4, EEF1B2P6, EEF1DP1, EEF1E1-BLOC1S5, EEF1GP1, EEF1GP5, EFCC1, EFHD2, EFNA2, EFNA3, EFNB2, EFR3A, EGR4, EHD2, EHD4, EHF, EIF1AXP1, EIF2S2P3, EIF2S2P4, EIF3A,
EIF3CL, EIF3FP3, EIF3IP1, EIF3LP1, EIF3LP2, EIF3LP3, EIF4A1P1, EIF4A1P10, EIF4A1P2, EIF4A1P4, EIF4A1P6, EIF4A1P8, EIF4A1P9, EIF4A2P1, EIF4A2P3, EIF4A3, EIF4BP7, EIF5A, EIF5AP4, ELAC2, ELFN1, ELFN2, ELK3, ELL3, ELMO3,
ELMOD1, ELOVL3, ELOVL7, EMC8, EMID1, EMX1, ENDOD1, ENHO, ENOX1, ENPEP, ENPP4, ENPP5, ENPP7P11, ENTPD2, ENTPD8, ENTR1P1, ENTREP1, EOMES, EPCAM, EPHA1, EPHA10, EPHA2, EPHB2, EPHB3, EPS8,
EPX, ERCC6L, EREG, ERFE, ERI1, ERICH5, ERLIN1, ERRFI1, ERVMER34-1, ESAM, ESCO2, ESPN, ESPNP, ESRP1, ESRP2, ETV1, ETV5, EVA1B, EVA1C, EVPL, EXOSC3P1, EXTL3, EZR, F12, F2RL1,
F8A1, F8A3, FA2H, FABP5, FABP5P7, FABP6, FAM110C, FAM131C, FAM149A, FAM167A, FAM169A, FAM171A2, FAM171B, FAM180A, FAM222A, FAM24A, FAM25A, FAM3C, FAM3C2P, FAM78B, FAM81A, FAM86FP, FAM86JP, FAM89B, FAM90A1,
FAM90A25P, FAM91A1, FAM91A3P, FARSB, FAT1, FBN3, FBXL16, FBXL6, FBXO16, FBXO2, FBXO6, FCGBP, FCHO1, FCN3, FDXR, FERMT1, FES, FEZF1, FGF18, FGF19, FGF22, FGF3, FGF9, FGFBP1, FGFR2,
FGFR4, FGFRL1, FIBCD1, FKBP4P2, FLNC, FMO4, FNDC11, FNDC8, FOSL1, FOXA3, FOXC1, FOXD1, FOXD4, FOXD4L1, FOXE3, FOXF1, FOXL1, FOXO6, FRAS1, FRG1JP, FRMD5, FRZB, FSCN1, FSCN2, FTH1P23,
FTH1P7, FTH1P8, FXYD1, FXYD4, FXYD6, GABRD, GABRG2, GABRP, GABRQ, GAL, GALE, GALNT12, GALNT14, GALNT18, GAMT, GAPDH, GAPDHP1, GAPDHP2, GAPDHP20, GAPDHP21, GAPDHP25, GAPDHP28, GAPDHP29, GAPDHP31, GAPDHP37,
GAPDHP38, GAPDHP40, GAPDHP41, GAPDHP44, GAPDHP46, GAPDHP52, GAPDHP58, GAPDHP60, GAPDHP62, GAPDHP63, GAPDHP64, GAPDHP65, GAPDHP67, GAPDHP68, GAPDHP70, GAPDHP73, GARIN2, GARIN5A, GAS2L1, GAS6, GASK1A, GBX1, GBX2, GCAT, GCH1,
GCK, GCM2, GCOM1, GCSH, GCSHP5, GDA, GEM, GEMIN5, GFI1, GFPT2, GFY, GJA3, GJB2, GJB3, GJB4, GJB5, GJC1, GLB1L2, GLG1, GLI2, GLIPR2, GLRXP3, GLTPP1, GMNC, GMPR,
GNA11, GNAI1, GNAI2, GNG13, GNG7, GNPTAB, GOLGA2P8, GOLGA6C, GOLGA7B, GOLGA8H, GOLGA8S, GOLM1, GOLT1A, GOT2P2, GOT2P3, GPA33, GPAT2, GPAT3, GPC1, GPC4, GPD2, GPHN, GPR143, GPR15, GPR173,
GPR179, GPR20, GPR45, GPR63, GPRC5A, GPRIN1, GPX1, GPX1P2, GRAMD2A, GRB2, GRB7, GREB1L, GRHL2, GRID1, GRID2IP, GRIN2B, GRIN2D, GRK6P1, GRM4, GRSF1, GRWD1, GSDMD, GSR, GSTM3P1, GSTO2,
GSTT2, GSTT2B, GTF2F2P1, GTF2H2B, GTF2H3, GTSE1, GTSF1, GUCA1B, GUCY2D, GULP1, GXYLT1P6, GYG1P1, GYG1P3, GYS2, H1-0, H2AX, H2AZ1, H2AZP3, H2BC19P, H3-3B, H3-5, H3P44, HAPLN3, HAS3, HAUS6P3,
HBE1, HCG4P3, HCG4P7, HCN4, HECW1, HES2, HES4, HES6, HESX1, HEXIM1, HEYL, HGS, HHLA1, HID1, HIF1AN, HIGD1B, HIP1R, HIPK4, HK2P1, HLA-DRA, HLA-DRB3, HMGA1, HMGA1P1, HMGA1P3, HMGA1P5,
HMGA1P6, HMGA1P8, HMGB1, HMGB1P1, HMGB1P10, HMGB1P11, HMGB1P15, HMGB1P20, HMGB1P3, HMGB1P37, HMGB1P44, HMGB1P5, HMGB1P8, HMGB3P17, HMGB3P24, HMGN1P35, HMGN2, HMGN2P13, HMGN2P17, HMGN2P23, HMGN2P31, HMGN2P4, HMGN2P41, HMSD, HNF1B,
HNRNPA1P11, HNRNPA1P12, HNRNPA1P2, HNRNPA1P23, HNRNPA1P26, HNRNPA1P27, HNRNPA1P36, HNRNPA1P41, HNRNPA1P44, HNRNPA1P47, HNRNPA1P52, HNRNPA1P56, HNRNPA1P6, HNRNPA1P60, HNRNPA1P61, HNRNPA1P62, HNRNPA1P67, HNRNPA1P7, HNRNPA1P70, HNRNPA1P71, HNRNPA3P1, HNRNPA3P12, HNRNPA3P13, HNRNPA3P14, HNRNPA3P4,
HNRNPA3P5, HNRNPABP1, HNRNPCL1, HNRNPCP1, HNRNPCP10, HNRNPCP3, HNRNPCP6, HNRNPCP8, HNRNPKP1, HNRNPKP3, HNRNPKP4, HNRNPL, HNRNPM, HNRNPUP1, HOXA1, HOXA10, HOXA11, HOXA13, HOXA6, HOXA7, HOXA9, HOXB13, HOXB4, HOXB5, HOXB7,
HOXB8, HOXB9, HOXC5, HOXD8, HPCAL4, HPS6, HPSE, HR, HS3ST1, HS6ST1P1, HS6ST2, HSD11B2, HSFX1, HSP90AA1, HSP90AA2P, HSP90AA4P, HSP90AA5P, HSP90AA6P, HSP90AB1, HSP90AB2P, HSP90AB3P, HSP90AB6P, HSP90B3P, HSPA12A, HSPA12B,
HSPA1B, HSPA8, HSPA8P1, HSPA8P11, HSPA8P4, HSPA8P5, HSPA8P7, HSPA8P8, HSPA8P9, HSPA9P1, HSPD1, HSPD1P1, HSPD1P10, HSPD1P2, HSPD1P3, HSPD1P5, HSPD1P6, HSPD1P7, HSPD1P9, HSPE1P2, HSPE1P20, HSPE1P3, HSPE1P8, HSPH1, HTR1B,
HTR1D, HTR6, HTR7, HYLS1, ICAM5, ICE2P1, ICE2P2, ID1, ID2, IER3, IER5L, IFFO2, IFNL3P1, IFNLR1, IGF2BP2, IGFBP2, IGFBP6, IGSF9B, IL10RA, IL12A, IL17RD, IL18, IL1RAPL1, IL20RA, IL22RA1,
ILDR1, IMPA1, IMPDH2, INPP5F, INSL3, INTS1, INTS2, INTS5, INTS8, IPO5, IPO7P2, IPO8P1, IQCF1, IQCJ-SCHIP1, IRAG1, IRF5, IRF6, IRX4, ISCA1P1, ISL1, ISM1, ISYNA1, ITGA3, ITGA6, ITGB4,
ITPRID2, ITPRIPL1, JAG2, JCAD, JMJD8, JPH1, JPT1, JSRP1, KANK3, KBTBD11, KCNE5, KCNG1, KCNG2, KCNH3, KCNJ12, KCNK13, KCNK9, KCNQ1, KCNQ2, KCNQ4, KCNRG, KCNS3, KCTD14, KCTD16, KCTD17,
KDF1, KHDC1L, KHSRP, KHSRPP1, KIAA0319, KIAA0930, KIF12, KIF18A, KIF26A, KIF4B, KIF5C, KIRREL2, KISS1R, KITLG, KLC3, KLF14, KLF16, KLF2, KLF5, KLHL26, KLHL29, KLHL32, KLHL8, KLK10, KLK14,
KLK4, KLK5, KLK6, KLK7, KLK8, KLRC2, KLRC3, KNDC1, KPNA2, KPNA3, KREMEN1, KREMEN2, KRT18P1, KRT18P10, KRT18P11, KRT18P13, KRT18P15, KRT18P16, KRT18P17, KRT18P18, KRT18P19, KRT18P20, KRT18P23, KRT18P28, KRT18P29,
KRT18P32, KRT18P39, KRT18P40, KRT18P41, KRT18P48, KRT18P49, KRT18P51, KRT18P55, KRT18P56, KRT18P63, KRT18P9, KRT19, KRT19P1, KRT19P3, KRT20, KRT222, KRT23, KRT32, KRT5, KRT74, KRT8, KRT8P1, KRT8P11, KRT8P13, KRT8P14,
KRT8P17, KRT8P18, KRT8P19, KRT8P2, KRT8P20, KRT8P22, KRT8P23, KRT8P24, KRT8P3, KRT8P30, KRT8P31, KRT8P32, KRT8P33, KRT8P35, KRT8P36, KRT8P37, KRT8P39, KRT8P41, KRT8P43, KRT8P44, KRT8P45, KRT8P47, KRT8P48, KRT8P49, KRT8P5,
KRT8P7, KRT8P8, KRTAP2-2, KRTAP2-3, KRTAP3-1, KRTAP4-7, KRTCAP3, KRTDAP, KSR2, LAD1, LAG3, LAMB3, LAMC2, LAMC3, LAMP3, LANCL3, LAP3P2, LAPTM4B, LAPTM4BP1, LARGE2, LDHAP1, LDHAP3, LDHAP4, LDHAP5, LDHAP7,
LDLRAD3, LETM1, LETM1P2, LFNG, LGALS7, LGI3, LGMNP1, LHPP, LHX2, LHX5, LIF, LILRA3, LINC00265-2P, LINGO1, LIPE, LLGL2, LMNA, LMNB2, LMTK3, LMX1B, LPAR2, LPAR3, LPAR5, LRAT, LRFN1,
LRFN3, LRIT3, LRPPRC, LRRC20, LRRC24, LRRC26, LRRC3, LRRC37A13P, LRRC37A6P, LRRC37A9P, LRRC58, LRRC73, LRRK1, LRRN2, LSR, LTC4S, LTK, LVRN, LYG1, LYNX1, LYPD6, LYPD6B, LYPLA2P1, LZTS1, M1AP,
MACROH2A2, MAD2L1, MAGEA2, MAGEA2B, MAGEA3, MAGEB1, MAGEB17, MAGEB2, MAGEB3, MAL2, MALL, MALT1, MAMLD1, MAOB, MAP1LC3B2, MAP1S, MAP2, MAP2K3, MAP2K4, MAP6D1, MAPK15, MAPKAPK3, MAPT, MARK1, MARVELD3,
MATN4, MBP, MCC, MCIDAS, MCM10, MCM4, MCM6, MCMBP, MDFI, ME2P1, MEF2B, MEIG1, MEIOSIN, MEN1, MESP1, MESTP3, MET, METAP1, METRN, METRNL, METTL15, METTL15P1, METTL27, MEX3D, MFAP2,
MFAP3L, MFSD2A, MFSD2B, MICAL2, MICB, MICC, MICOS10-NBL1, MICOS10P3, MID1, MID1IP1, MIDN, MIPEP, MIPEPP3, MISP, MKRN4P, MKX, MLPH, MMEL1, MMP15, MMP17, MMP20, MMP23B, MORF4, MORN5, MOSPD1,
MPP2, MPP7, MRGPRF, MROH6, MRPL12, MRPL30P1, MRPL38, MRPS36P1, MS4A15, MSH4, MSI1, MSLN, MSLNL, MSMP, MST1L, MST1R, MSX1, MSX2, MT1B, MT1E, MT1JP, MT2A, MTAP, MTATP6P3, MTERF3,
MTHFD2, MTHFD2P7, MTMR8, MTND2P21, MTND4P13, MTND4P35, MTND6P3, MTNR1A, MTUS1, MUC3A, MUCL3, MYEOV, MYH14, MYH15, MYH16, MYL10, MYL12AP1, MYL12BP1, MYL12BP3, MYL2, MYL9, MYLK2, MYO1C, MYO5B, MYO5BP2,
MYO5C, MYOF, MYOM2, MYT1, MYZAP, NAA15, NAA50, NACA3P, NAGS, NALF2, NAMPTP1, NAP1L1P1, NAP1L1P3, NAPRT, NAT16, NBL1, NCAN, NCAPD2, NCAPG, NDUFB10P1, NECTIN1, NECTIN3, NEIL2, NEK2P4, NEURL1B,
NF2, NFATC1, NGFR, NHS, NIFKP1, NIPAL1, NKAIN1, NKD2, NKX1-2, NKX2-1, NKX2-8, NKX6-1, NLRP14, NLRP2, NLRP4, NLRP5, NLRP7, NME1-NME2, NME2P1, NME5, NMNAT3, NMT2, NMU, NOC2L, NOC2LP1,
NOD2, NODAL, NOL11, NOLC1, NOP56P1, NOP56P3, NOS3, NOVA2, NOXO1, NPFF, NPLOC4, NPM1P14, NPM1P18, NPM1P21, NPM1P22, NPM1P23, NPM1P29, NPM1P32, NPM1P33, NPM1P35, NPM1P41, NPM1P42, NPM1P46, NPM1P5, NPM1P6,
NPM1P8, NPM2, NPM3, NPNT, NPTXR, NPW, NR1D1, NR1D2, NRG2, NRGN, NRTN, NSF, NT5E, NTF4, NTN1, NTN5, NTSR1, NUCLEOLIN, NUDT15, NUDT16L2P, NUP188, NUP58, NUS1P2, NUTM1, NXN,
NXPH4, NYAP1, OAT, OCLN, ODAD2, ODAD2P1, ODC1, OGDHL, OGFOD3, OLFML2B, ONECUT3, OR10H1, OR2A20P, OR2A42, OR2A7, OR51AB1P, OR51B2, OR51B3P, OR51B4, OR51B5, OR51B6, OR51B8P, OR51I1, OR51K1P, OR52D1,
OR5BA1P, OSTCP1, OTUD7A, OVOL1, OXCT2, OXCT2P1, P4HB, PA2G4P2, PABIR2, PABPC1, PABPC1P1, PABPC1P2, PABPC1P4, PABPC3, PABPC4, PACSIN1, PAFAH1B2, PAICS, PAK6, PALD1, PALLD, PAPOLA, PAQR5, PARD6A, PARD6G,
PARM1, PARP1P1, PARP4, PARP4P1, PARP4P2, PAX2, PBX4, PCDH1, PCDH7, PCDH8P1, PCDHAC1, PCDHAC2, PCNAP3, PDCD11, PDCL3P3, PDE12, PDE4A, PDE4B, PDE9A, PDGFB, PDGFRL, PDLIM1P4, PDP1, PDX1, PDZD8,
PEDS1-UBE2V1, PERM1, PFKFB1, PFKP, PFN1, PGAM1P1, PGAM5, PGAP4, PGGT1BP2, PHB1, PHB1P1, PHB1P10, PHB1P20, PHB1P21, PHB1P3, PHB1P8, PHGR1, PHLDA1, PHLDA2, PHLDB2, PHOSPHO1, PIK3R5, PIM3, PIP4K2A, PIP5KL1,
PIPSL, PITX2, PITX3, PIWIL1, PIWIL2, PKD1P5, PKMP1, PKMP2, PKMP4, PKMP5, PKMYT1, PKP2, PKP3, PLA2G2A, PLA2G4A, PLA2G7, PLAC8L1, PLCB3, PLCD3, PLCH1, PLCXD2, PLEK2, PLEKHA3P1, PLEKHG6, PLEKHN1,
PLIN3, PLK3, PLPP2, PLPPR4, PLS1, PM20D2, PMCH, PNLDC1, PNPLA2, PNPLA5, PODXL, POLR1G, POLR2A, POLR2L, POLR3G, POLRMT, POM121B, PON3, POP1, POU4F3, PPAT, PPDPF, PPFIBP1, PPIAL4D, PPIAP1,
PPIAP13, PPIAP22, PPIAP25, PPIAP33, PPIAP9, PPL, PPM1J, PPP1R14BP3, PPP1R14C, PPP1R1A, PPP1R1C, PPP1R9B, PPP2R2C, PPP3CA, PPP4R4, PPRC1, PPY2P, PRDM12, PRDM16, PRDX1, PRDX3, PRELID1P1, PRF1, PRIM2, PRIMA1,
PRKACB, PRKCG, PROM1, PROSER2, PRPF4, PRPH, PRR22, PRR23D1, PRR23D2, PRR5-ARHGAP8, PRR7, PRRG2, PRRT4, PRRX2, PRSS1, PRSS22, PRSS3, PRSS30P, PRSS35, PRSS51, PRSS8, PSAT1P1, PSD, PSD2, PSMC1P1,
PSMC1P12, PSMC1P7, PSMD12, PSMD12P1, PSMD13, PSMD2, PSME2P2, PSPHP1, PTBP1, PTBP1P, PTENP1, PTGES3, PTH2, PTK7, PTMA, PTMAP2, PTMAP5, PTP4A1P1, PTPN11, PTPN6, PTPRU, PUF60, PWP2, PWWP3B, PXN,
PYCR1, PYDC1, PYGL, RAB19, RAB25, RAB36, RAB37, RAB38, RAB3A, RAB3B, RAB4B-EGLN2, RAD21, RAD23B, RAD54B, RAET1K, RAET1L, RAMP1, RANP6, RAP1GAP2, RAPGEF5, RARRES2P4, RASAL1, RASD2, RASGEF1A, RASGEF1C,
RASGRP2, RASL11A, RAVER1, RBBP4P1, RBM46, RBMXP2, RBP7, RBPMS2, RCC2P8, RECQL4, REEP1, REEP6, REP15, RET, RFC5, RFLNB, RFPL2, RGL3, RGPD4, RGS10, RGS6, RHBDD1, RHBDF2, RHBDL3, RHOA,
RHOD, RHOF, RHOQP3, RIBC2, RIN1, RIN3, RMI1, RNF125, RNF128, RNF141, RNF208, RNF223, RNF43, RNGTT, ROPN1B, ROR2, RPA1, RPA2P3, RPE65, RPF1, RPIA, RPL10P1, RPL12P10, RPL12P15, RPL12P23,
RPL12P25, RPL12P27, RPL12P30, RPL12P38, RPL12P8, RPL13AP3, RPL17P20, RPL17P22, RPL18AP7, RPL18AP8, RPL18P11, RPL19P11, RPL21P17, RPL21P4, RPL22L1, RPL22P11, RPL23AP10, RPL23AP3, RPL23AP48, RPL23AP58, RPL23AP59, RPL23AP6, RPL23AP69, RPL23AP80, RPL23AP84,
RPL23AP89, RPL23AP96, RPL23AP97, RPL24P2, RPL26P30, RPL29P2, RPL29P7, RPL30P3, RPL30P5, RPL32P29, RPL35AP21, RPL36A-HNRNPH2, RPL36AP45, RPL37P6, RPL38P4, RPL3P10, RPL3P12, RPL3P2, RPL3P3, RPL3P5, RPL3P7, RPL5P1, RPL5P23, RPL5P24, RPL5P29,
RPL5P34, RPL5P8, RPL5P9, RPL6P29, RPL7AP14, RPL7AP25, RPL7AP4, RPL7AP58, RPL7AP7, RPL7P11, RPL7P15, RPL7P23, RPL7P33, RPL7P36, RPL8P2, RPL9P18, RPL9P25, RPRML, RPS14P8, RPS15AP24, RPS15P9, RPS2, RPS20P25, RPS26P55, RPS26P6,
RPS27AP1, RPS27P15, RPS2P1, RPS2P24, RPS2P48, RPS2P5, RPS2P55, RPS2P6, RPS2P7, RPS3AP14, RPS3AP32, RPS3AP40, RPS3AP41, RPS3AP43, RPS3AP44, RPS4XP14, RPS4XP20, RPS4XP22, RPS4Y1, RPS6KA4, RPS6P16, RPS7P14, RPS8P10, RPSAP11, RPSAP14,
RPSAP17, RPSAP18, RPSAP19, RPSAP2, RPSAP21, RPSAP3, RPSAP39, RPSAP4, RPSAP42, RPSAP43, RPSAP44, RPSAP45, RPSAP47, RPSAP49, RPSAP5, RPSAP52, RPSAP59, RPSAP61, RPSAP63, RPSAP70, RPSAP73, RPSAP76, RPUSD1, RRAD, RRM2,
RRP9, RSPH3, RSPO1, RSU1P1, RTBDN, RTKN, RTL5, RTN4R, RTN4RL1, RTN4RL2, RUNDC3B, RUNX3, RYR1, S100A4, S100A5, S100A6, S1PR5, SACK1B, SACK1D, SACK1F, SACK1H, SAE1, SAMD13, SAPCD2, SAV1,
SAXO4, SBK1, SBK3, SCG2, SCGB3A2, SCN5A, SCNN1A, SCRIB, SDR16C5, SDR42E1, SDSL, SEC14L4, SEC23IP, SEL1L3, SELENOW, SELL, SEMA3G, SEMA4F, SEMA6B, SEPTIN10, SEPTIN10P1, SEPTIN3, SERBP1P5, SERINC2, SERPINB5,
SERPINB9, SERPINE2, SERPINH1P1, SERTAD2, SETD7, SETP2, SETP22, SETP3, SETP4, SETP9, SF1, SFN, SFR1, SGMS2, SGO2, SGPL1, SGSM1, SGTA, SH2B2, SH2D3A, SH2D4A, SH2D5, SH2D7, SH3BP1, SH3PXD2B,
SH3RF1, SH3RF2, SHD, SHISA8, SHPK, SHQ1, SHROOM2, SHTN1, SINHCAFP1, SIPA1, SIRPAP1, SKA3, SKAP1, SLBP, SLC10A4, SLC12A2, SLC16A14, SLC16A3, SLC16A5, SLC16A8, SLC16A9, SLC17A9, SLC18A2, SLC1A1, SLC22A17,
SLC22A31, SLC25A1P1, SLC25A22, SLC25A3, SLC25A32, SLC25A38P1, SLC25A39, SLC25A52, SLC25A5P1, SLC25A5P3, SLC25A5P5, SLC25A6P2, SLC26A4, SLC26A7, SLC27A6, SLC30A3, SLC35F3, SLC44A3-AS1, SLC45A1, SLC49A3, SLC4A11, SLC4A3, SLC52A3, SLC5A11, SLC67A1-AS,
SLC68A1, SLC6A10P, SLC6A17, SLC7A5, SLC7A5P1, SLC8A2, SLC8A3, SLCO1B3, SLCO4A1, SLF2, SMARCE1P2, SMCO2, SMIM10L2B, SMKR1, SMN1, SMNDC1, SMPDL3B, SMTN, SMTNL2, SMURF2, SNAI3, SNAPC2, SNPH, SNRPEP2, SNRPEP6,
SNRPFP1, SNRPGP2, SNX10, SNX19P2, SNX19P3, SORD2P, SOWAHB, SOWAHD, SOX18, SOX30, SOX8, SP6, SPATA2L, SPCS2P4, SPEF1, SPEM1, SPINK2, SPINT1, SPINT2, SPOCK3, SPOPL, SPRY4, SPRYD3, SPTBN4, SPTLC2,
SPTSSB, SRMS, SRP68, SRP9P1, SRPK2P1, SRPX, SRRM3, SRSF6, SRXN1, SSH1, SSTR5, ST13P12, ST13P13, ST13P3, ST13P5, ST14, ST6GALNAC3, ST6GALNAC5, STAT4, STIL, STIM2, STIP1, STIP1P3, STK24P1, STK39,
STMN3, STOX1, STX11, STYK1, SUB1P1, SUCLA2P1, SUFU, SULT4A1, SUN3, SUPT16H, SUPT16HP1, SUSD2, SUSD3, SVIL2P, SYCE1L, SYCE3, SYN2, SYNCRIP, SYNE4, SYT1, SYT3, SYT7, SYTL3, TAF2, TAFA3,
TBC1D26, TBC1D30, TBC1D3D, TBC1D3P7, TBCD, TBL3, TBPL2, TBX18, TCEA1P2, TCF25, TCF7L1, TCF7L2, TCP1, TCP1P1, TDRD6, TECTA, TEDC1, TENT5B, TERF2, TERT, TES, TEX13B, TEX14, TEX19, TFAP2E,
TFCP2L1, TFDP1, TGFA, TGFBR3L, TGIF1, TGIF1P1, TGM4, THEMIS2, TIAM1, TICAM1, TIGD3, TIMM50, TINAGL1, TJP3, TK1, TLE1P1, TLE2, TLX3, TMCC3, TMED7-TICAM2, TMEFF1, TMEM121, TMEM121B, TMEM125, TMEM151A,
TMEM171, TMEM191A, TMEM191B, TMEM200A, TMEM200B, TMEM221, TMEM238, TMEM255B, TMEM270, TMEM51, TMEM52, TMEM54, TMEM59L, TMEM61, TMEM63C, TMEM92, TMPRSS7, TMSB15A, TMSB4Y, TMT1B, TMTC2, TNFRSF12A, TNFRSF18, TNFRSF6B, TNFSF12,
TNFSF12-TNFSF13, TNFSF18, TNFSF9, TNK1, TNNI3, TNNT1, TNS4, TONSL, TOP1, TOR4A, TOX2, TP53I11, TP73, TPD52, TPM2, TPMTP1, TPPP, TPRKBP1, TPRX2, TPT1P3, TPT1P9, TPTE2P1, TRAPPC9, TREX2, TRHDE,
TRIB1, TRIM10, TRIM15, TRIM25, TRIM28, TRIM36, TRIM47, TRIM62, TRIM7, TRIM72, TRIM9, TRIOBP, TRL-AAG2-3, TRPM2, TSEN54, TSLIG3B, TSPAN18, TSPAN33, TSPAN5, TSSK1B, TSSK5P, TSTD1, TTC9B, TTLL12, TTPA,
TTYH2, TUBB1P1, TUBB2BP1, TUBB3, TUBB4A, TUBB4AP1, TUBB4B, TUBB8B, TUBB8P1, TUBB8P10, TUBB8P8, TUBBP1, TUBBP5, TUBGCP3, TWF1, TXK, TXLNGY, TXNRD1, TXNRD3, TYMP, TYMS, UBASH3B, UBBP1, UBE2CP4, UBE2K,
UBE2NL, UBE2NP1, UBE2O, UBE2S, UBE2SP1, UBE2SP2, UBE2V1P6, UBE3AP2, UBQLN4P1, UCN, UGT1A10, UGT8, UHMK1, UHRF1, ULBP3, ULK4P1, UNC13A, UNC5A, UNC5B, UNC93B1, UNC93B6, UNG, UPK1A, UQCRFS1P1, USB1,
USH1C, USH1G, USP46, UTP4, UTS2, UTY, VAV1, VCAN, VDAC1P3, VGF, VIPR1, VN2R10P, VPREB3, VPS25P1, VPS35P1, VPS37D, VSIR, VSNL1, VTI1A, VWA1, VWA5B2, WBP1LP2, WDR64, WDR82, WIPF3,
WNT10A, WNT10B, WNT16, WNT3A, WNT6, WNT7A, WNT9A, WWC1, XAB2, XKRX, XPOTP1, XRCC4, XRCC6, XRCC6P2, XRCC6P3, XRCC6P4, XRCC6P5, YBX1P10, YBX1P6, YWHABP2, YWHAEP5, YWHAH, YWHAZ, YWHAZP2, YWHAZP3,
YWHAZP4, YWHAZP5, YWHAZP6, ZBBX, ZBED2, ZBTB45P1, ZBTB45P2, ZCCHC12, ZDHHC1, ZDHHC11B, ZDHHC20, ZDHHC20P1, ZDHHC23, ZDHHC6, ZFP2, ZFP36, ZFY, ZFYVE28, ZIC2, ZIC5, ZMYND15, ZNF165, ZNF177, ZNF185, ZNF204P,
ZNF280C, ZNF296, ZNF385A, ZNF385B, ZNF469, ZNF488, ZNF502, ZNF503, ZNF518B, ZNF648, ZNF658B, ZNF705B, ZNF725P, ZNF804A, ZNF807P, ZNF837, ZNF860, ZNF965P, ZNRF2P1, ZP3RP
